ATP synthesis coupled proton transport (GO:0015986)
Caenorhabditis elegans, WormEnrichr library Coexpression Predicted GO Biological Process 2018

Set type: genes predicted for the term from their co-expression with genes already linked to it

Genes (156):
mlc-1, got-2.2, Y47D3A.21, cept-1, cox-5A, sod-1, gta-1, snu-13, T02H6.11, hpd-1, R102.4, vha-4, elo-1, cox-5B, eif-2gamma, atp-5, copz-1, ucr-1, apy-1, atp-3, rsp-6, dbt-1, tin-13, mlc-2, ndus-8,
Y57E12AL.6, cox-4, tpi-1, eif-2beta, dlc-1, daf-22, act-5, asg-1, ndab-1, har-1, bas-1, bckd-1B, Y22D7AL.10, pfn-2, dad-1, art-1, vha-1, mrps-6, nduv-2, garr-1, sucl-1, act-3, C45E5.1, F52B11.2, F58F12.1,
Y32F6A.4, sdhd-1, nkb-3, tomm-20, alp-1, F56B3.11, dpy-30, F45H10.2, cox-6A, Y48A6B.3, haao-1, ndub-3, W04C9.2, fkb-2, sec-61.G, bckd-1A, sqt-2, tram-1, strt-10, F01G4.6, rsp-4, F49C12.11, sft-4, snr-3, hadb-1,
ubc-18, ostd-1, snr-1, Y82E9BR.3, nduf-6, F22B5.10, slc-25A10, sqt-1, C14B9.10, gsto-1, cyc-1, cyc-2.1, vha-14, swt-7, sdha-1, let-754, ech-5, gas-1, asb-2, F09E5.3, cpr-5, asg-2, R07E3.1, immt-1, nduf-9,
pgk-1, rol-6, elo-2, dpy-11, nduf-7, mag-1, phb-1, otub-1, prdx-2, C18B2.5, snr-4, let-767, mdh-2, C27F2.4, hpo-8, ctsa-3.1, rer-1, haf-4, ndab-2, pph-6, rbx-1, ldp-1, vha-17, vha-16, C34C12.8,
mev-1, spcs-2, asna-1, got-1.2, dss-1, cox-7C, cap-2, slc-36.2, timm-17B.1, unc-27, sel-9, dpyd-1, timm-23, etfa-1, ned-8, sdhb-1, vha-20, B0250.5, T27E9.2, gpd-2, mai-2, ndua-7, phb-2, cri-3, isp-1,
aqp-7, csq-1, aldo-1, haf-9, tmed-4, lev-11
